# antigen processing and presentation of endogenous peptide antigen

Organism: Homo sapiens
Source: Harmonizome dataset GO Biological Process Annotations 2025
Set type: biological process
Association: gene-biological process associations from curated gene annotations
Measurement: association by literature curation

The process in which an antigen-presenting cell expresses a peptide antigen of endogenous origin on its cell surface in association with an MHC protein complex. The peptide is typically a fragment of a larger endogenous protein which has been degraded within the cell. (Gene Ontology, GO_0002483)

Genes (22):
HLA-F, HLA-DRB1, ULBP2, ULBP1, RAET1L, HLA-B, HFE, B2M, ERAP2, AZGP1, HLA-G, RAET1E, HLA-DRA, HLA-C, HLA-E, HLA-A, SEC14L3, SEC14L2, ERAP1, ULBP3, IDE, RAET1G

Link: http://amigo.geneontology.org/amigo/term/GO:0002483
